hsp27
Homo sapiens, Harmonizome dataset GeneRIF Biological Term Annotations

Set type: biological term
Association: gene-biological term associations from literature-supported statements describing functions of genes
Measurement: association by literature curation

Genes (92):
CRYAB, RHOA, ATXN3, SERPINC1, PIK3CG, SMURF2, MAPKAPK2, AR, GATA1, SOD1, BNIP3, LACTB, POU4F2, MAP3K12, CLIC1, HSPA4, CFLAR, ICAM1, YWHAE, ESR1, PRKN, ABCB1, CTNNB1, SAFB, IFNG,
PRKCD, STAT3, BAX, MIR17, HNRNPD, CDKN1A, TIAM1, MAP3K7, AKT1, HMGB1, CXCL8, EIF4E, BDNF, NFKB1, BAD, TCHP, PPP2R2B, KNG1, HSPA1A, MAPK11, PPARD, TP53, MMP2, SRSF10, PRKD2,
FOS, HSF1, HSPB2, NFKBIA, IDO1, HSPB1, ILK, SFN, ESR2, CFTR, HSP90AA1, NTS, HSPB8, YWHAZ, RPS6KA1, RAC1, POU4F1, TUBA1B, HSPD1, RPS6KA3, CRYAA, ABCC1, NTN1, SNCA, CD2,
CFL1, SPARC, HSF2, HMOX1, MME, KRT18, PPIA, CXCL5, HBEGF, DIABLO, MAPK14, MAPT, PABPN1, DNAJA3, BTRC, PRKD1, MAPK3
